# regulation of protein targeting to membrane

Organism: Macaca mulatta
Source: Gene Ontology annotations
Aspect: biological process
Evidence codes: IBA biological aspect of ancestor; IEA electronic annotation

Any process that modulates the frequency, rate or extent of the process of directing proteins towards a membrane, usually using signals contained within the protein.

Genes annotated directly (2):
- ITGB1BP1 (integrin subunit beta 1 binding protein 1): involved in, IEA
- TCAF2 (TRPM8 channel associated factor 2): involved in, IBA

Further genes annotated to more specific terms (16):
AKT2, C2CD5, CEMIP, CIB1, DMTN, ERBB2, FYN, GDI1, HRAS, INPP5K, KCNB1, MFF, MIEF1, MIEF2, PRNP, TCAF1

Identifier: GO:0090313
Parent terms: is a regulation of cellular localization; is a regulation of protein targeting
Regulates: regulates protein targeting to membrane
Child terms with annotated genes: positive regulation of protein targeting to membrane (14); negative regulation of protein targeting to membrane (3)
